Compound: PD227586
Species: Homo sapiens
Database: Probes & Drugs

Targets (6):
- CYP2D6 (cytochrome P450 family 2 subfamily D member 6 (gene/pseudogene)): biochemical pActivity 5.25
- CYP2C19 (cytochrome P450 family 2 subfamily C member 19): biochemical pActivity 5.6
- CYP2C9 (cytochrome P450 family 2 subfamily C member 9): biochemical pActivity 4.85
- RORC (RAR related orphan receptor C): biochemical pActivity 4.85
- CYP1A2 (cytochrome P450 family 1 subfamily A member 2): biochemical pActivity 6.75
- CYP3A4 (cytochrome P450 family 3 subfamily A member 4): biochemical pActivity 5.45
